Set: HP_APLASIA_HYPOPLASIA_OF_THE_PHALANGES_OF_THE_HALLUX
Species: Homo sapiens
Database: MSigDB 2026.2.Hs, Human Phenotype Ontology
Description: Aplasia/Hypoplasia of the phalanges of the hallux
Exact source: HP:0010058

Members (9):
- ACVR1 (activin A receptor type 1)
- ERF (ETS2 repressor factor)
- FIG4 (FIG4 phosphoinositide 5-phosphatase)
- HOXA13 (homeobox A13)
- HOXD13 (homeobox D13)
- IHH (Indian hedgehog signaling molecule)
- MAP3K20 (mitogen-activated protein kinase kinase kinase 20)
- PTHLH (parathyroid hormone like hormone)
- VAC14 (VAC14 component of PIKFYVE complex)
